CD34 (Homo sapiens): relations recorded in curated interaction databases

CD34 interacts with AGR2 (IntAct/BioGRID) [PMID 32296183]; CHST4 (HPRD) [PMID 10330415]; CRKL (BioGRID/HPRD) [PMID 11389015]; PRKCD (HPRD) [PMID 1694174].